Set: purine nucleoside phosphorylase deficiency
Species: Homo sapiens
Database: Harmonizome dataset DISEASES Text-mining Gene-Disease Association Evidence Scores
Description: A combined T cell and B cell immunodeficiency that is a rare autosomal recessive metabolic disorder caused by a mutaion in the PNP gene and characterized mainly by decreased T-cell function. (Human Disease Ontology, DOID_5813)
Set type: disease
Association: gene-disease associations from automated text-mining of biomedical literature
Measurement: association by text-mining

Genes (29):
PNP ADA AHCY HPRT1 APRT PRPS2 PRPS1 ADK ADSL PPAT DPYS PAPSS1 CD1A PYGB PYGL DCK PYGM PGD TADA1 TUB XDH RAG1 RRM1 JAK3 DNTT
TAT MTR DPYD NT5E
